Organism: Homo sapiens
Source: HumanCyc, ConsensusPathDB

Genes (6):
- GCK (glucokinase)
- HK1 (hexokinase 1)
- HK2 (hexokinase 2)
- HK3 (hexokinase 3)
- PGM1 (phosphoglucomutase 1)
- PGM2 (phosphoglucomutase 2)

Pathway: GDP-glucose biosynthesis II
